Organism: Mus musculus
Source: singleCellBase
Tissue: Blood

Markers, PMID 32234482 (2):
Prokr2, Tshz1

Cell type: Ob immature, Blood
Papers: Cortical Neural Stem Cell Lineage Progression Is Regulated by Extrinsic Signaling Molecule Sonic Hedgehog
